Organism: Homo sapiens
Source: Probes & Drugs

Targets (8):
- HRH1 (histamine receptor H1): biochemical pActivity 6.0
- HTR3A (5-hydroxytryptamine receptor 3A): biochemical pActivity 8.33; cellular pActivity 8.05
- HTR2A (5-hydroxytryptamine receptor 2A): biochemical pActivity 7.0
- ADRA1B (adrenoceptor alpha 1B): biochemical pActivity 6.0
- HTR7 (5-hydroxytryptamine receptor 7): biochemical pActivity 6.0
- ADRA1D (adrenoceptor alpha 1D): biochemical pActivity 6.0
- HTR1A (5-hydroxytryptamine receptor 1A): biochemical pActivity 9.15; cellular pActivity 8.25
- ADRA1A (adrenoceptor alpha 1A): biochemical pActivity 6.0

Compound: PD085942
